# THO complex part of transcription export complex

Organism: Dictyostelium discoideum
Source: Gene Ontology annotations
Aspect: cellular component
Evidence codes: IBA biological aspect of ancestor; IEA electronic annotation

The THO complex when it is part of the TREX (TRanscription EXport) complex that is involved in coupling transcription to export of mRNAs to the cytoplasm. In S. cerevisiae, it is composed of four subunits: Hpr1, Tho2, Thp1, and Mft1, while the human complex is composed of 7 subunits.

Genes annotated directly (1):
- thoc7 (hypothetical protein): part of, IEA; IBA

Genes annotated directly: part of, IBA (7):
thoc2, DDB_G0278851, DDB_G0276031, DDB_G0279367, DDB_G0288355, DDB_G0267642, thoc1

Identifier: GO:0000445
Synonyms: THO complex part of TREX complex
Parent terms: is a THO complex; part of transcription export complex
